Organism: Nakaseomyces glabratus CBS 138
Source: Gene Ontology annotations
Aspect: molecular function
Evidence codes: IEA electronic annotation

Genes annotated directly (1):
- CAGL0H07975g: enables, IEA

GO term: RNA folding chaperone
Binding to an RNA or an RNA-containing complex to assist the folding process.
Identifier: GO:0140691
Parent terms: is a molecular_function
